LRRC57 (Homo sapiens): relations recorded in curated interaction databases

LRRC57 interacts with AKAP1 (BioGRID) [PMID 34079125]; ANPEP (BioGRID) [PMID 34709727]; ARF6 (BioGRID) [PMID 34079125]; ATG9A (BioGRID) [PMID 34369648]; ATP6V1B2 (BioGRID) [PMID 33961781]; C11orf52 (BioGRID) [PMID 34079125]; CDH1 (BioGRID) [PMID 25468996]; CFTR (IntAct) [PMID 35156780]; COL7A1 (BioGRID) [PMID 22939629]; CSGALNACT2 (IntAct/BioGRID) [PMID 28514442, 33961781]; DPP4 (BioGRID) [PMID 34709727]; FAS (BioGRID) [PMID 34917906]; HRAS (IntAct/BioGRID) [PMID 30194290, 30639242]; HSD3B7 (BioGRID) [PMID 34079125]; IFITM1 (BioGRID) [PMID 34709727]; KRAS (IntAct/BioGRID) [PMID 30194290, 30639242, 34079125]; LAMTOR1 (BioGRID) [PMID 34079125]; LRRC40 (IntAct/BioGRID) [PMID 28514442, 33961781]; MACIR (IntAct/BioGRID) [PMID 28514442, 33961781]; NRAS (IntAct/BioGRID) [PMID 30194290, 30639242]; PSMC2 (BioGRID) [PMID 35271311]; RAB2A (BioGRID) [PMID 34079125]; RHOB (BioGRID) [PMID 34079125]; STX7 (BioGRID) [PMID 34079125]; SUGT1 (IntAct/BioGRID) [PMID 28514442, 33961781].
LRRC57 interacts with TMPRSS11B (BioGRID) [PMID 34709727]; TMT1A (BioGRID) [PMID 34079125]; TRIM67 (BioGRID) [PMID 36215168]; UNC119 (BioGRID) [PMID 33961781]; XPO1 (BioGRID) [PMID 26673895].